Organism: Homo sapiens
Source: Harmonizome dataset GO Biological Process Annotations 2023
Set type: biological process
Association: gene-biological process associations from curated gene annotations
Measurement: association by literature curation

Genes (18):
- EDN2 (endothelin 2)
- ADRB1 (adrenoceptor beta 1)
- TRPM4 (transient receptor potential cation channel subfamily M member 4)
- ADRA1B (adrenoceptor alpha 1B)
- ADRA1D (adrenoceptor alpha 1D)
- ADM5 (adrenomedullin 5 (putative))
- ATP2A2 (ATPase sarcoplasmic/endoplasmic reticulum Ca2+ transporting 2)
- SCN3B (sodium voltage-gated channel beta subunit 3)
- RYR2 (ryanodine receptor 2)
- TPM1 (tropomyosin 1)
- PDE4D (phosphodiesterase 4D)
- HRC (histidine rich calcium binding protein)
- ADM (adrenomedullin)
- NPPA (natriuretic peptide A)
- EDN1 (endothelin 1)
- EDN3 (endothelin 3)
- ADM2 (adrenomedullin 2)
- KCNQ1 (potassium voltage-gated channel subfamily Q member 1)

Gene list: positive regulation of heart rate
Any process that activates or increases the frequency or rate of heart contraction. (Gene Ontology, GO_0010460)
Link: http://amigo.geneontology.org/amigo/term/GO_0010460
